Organism: Caenorhabditis elegans
Source: Alliance of Genome Resources curated wild-type expression

Genes expressed here (92):
- aho-3 (Alpha/beta hydrolase domain-containing protein aho-3): (Nematoda Life Stage, in situ reporter) PMID:22512337
- alr-1 (Homeobox ARX homolog alr-1): (L4 larva Ce, in situ reporter) PMID:32814896
- arcp-1 (ANK_REP_REGION domain-containing protein): (Nematoda Life Stage, in situ reporter) PMID:31757604
- arrd-4 (Arrestin C-terminal-like domain-containing protein): (Nematoda Life Stage, in situ reporter) PMID:33378642
- bra-1 (MYND-type domain-containing protein): (Nematoda Life Stage, in situ reporter) PMID:11353865
- cank-26 (Cilia- and flagella-associated protein 157): (Nematoda Life Stage, in situ reporter) PMID:15693946
- ceh-100 (Homeobox domain-containing protein): (L4 larva Ce, expression assay) PMID:32814896
- ceh-14 (LIM/homeobox protein ceh-14): (Nematoda Life Stage, in situ reporter) PMID:23608457; (Nematoda Life Stage, immunohistochemistry) PMID:10774727; 1 more
- ceh-21 (Homeobox protein ceh-21): (L4 larva Ce, in situ reporter) PMID:32814896
- ceh-23 (Homeobox protein ceh-23): (L4 larva Ce, expression assay) PMID:32814896
- ceh-30 (Homeobox protein ceh-30): (L4 larva Ce, in situ reporter) PMID:32814896
- ceh-38 (Homeobox protein ceh-38;One cut domain family member): (L4 larva Ce, in situ reporter) PMID:32814896
- ceh-39 (Homeobox protein ceh-39): (L4 larva Ce, in situ reporter) PMID:32814896
- ceh-41 (Homeobox domain-containing protein): (L4 larva Ce, in situ reporter) PMID:32814896
- ceh-44 (Homeobox protein cut-like ceh-44): (L4 larva Ce, expression assay) PMID:32814896
- ceh-48 (One cut domain family member): (L4 larva Ce, in situ reporter) PMID:32814896
- ceh-54 (Homeobox domain-containing protein): (L4 larva Ce, in situ reporter) PMID:32814896
- ceh-58 (Homeobox domain-containing protein): (L4 larva Ce, expression assay) PMID:32814896
- ceh-74 (Homeobox domain-containing protein): (L4 larva Ce, in situ reporter) PMID:32814896
- ceh-79 (Homeobox domain-containing protein): (L4 larva Ce, in situ reporter) PMID:32814896
- ceh-82 (Homeobox domain-containing protein): (L4 larva Ce, in situ reporter) PMID:32814896
- ceh-88 (Homeobox domain-containing protein): (L4 larva Ce, in situ reporter) PMID:32814896
- ceh-89 (Homeodomain-only protein): (L4 larva Ce, expression assay) PMID:32814896
- che-7 (Innexin): (Nematoda Life Stage, in situ reporter) PMID:31917862
- cng-3 (Cyclic nucleotide-binding domain-containing protein): (Nematoda Life Stage, in situ reporter) PMID:23886944; (Nematoda Life Stage, in situ reporter) PMID:33378642; 1 more
- crh-1 (CREB homolog crh-1): (Nematoda Life Stage, in situ reporter) PMID:27720609
- dac-1 (Dachshund homolog dac-1): (Nematoda Life Stage, in situ reporter) PMID:15620651
- daf-25 (Dauer abnormal formation protein 25): (Nematoda Life Stage, in situ reporter) PMID:21124868
- dbl-1 (Protein dbl-1): (Nematoda Life Stage, in situ reporter) PMID:10021351
- ddn-1 (Protein containing ALS2cr12 (ALS2CR12) signature): (Nematoda Life Stage, in situ reporter) PMID:29301909
- dgk-3 (putative diacylglycerol kinase 3): (Nematoda Life Stage, in situ reporter) PMID:15620651
- dkf-2 (Serine/threonine-protein kinase dkf-2): (Nematoda Life Stage, in situ reporter) PMID:19671928
- dmd-9 (DM domain-containing protein): (L4 larva Ce, expression assay) PMID:36454093
- dsc-1 (Homeobox protein dsc-1): (L4 larva Ce, in situ reporter) PMID:32814896
- dyf-11 (TRAF3-interacting protein 1): (Nematoda Life Stage, in situ reporter) PMID:15693946
- eat-4 (Major facilitator superfamily (MFS) profile domain-containing protein;putative vesicular glutamate transporter eat-4): (Nematoda Life Stage, in situ reporter) PMID:21304490; (Nematoda Life Stage, in situ reporter) PMID:24243022; 1 more
- egl-2 (Potassium voltage-gated channel protein eag): (Nematoda Life Stage, in situ reporter) PMID:10559392
- flp-6 (QQDSEVEREMM): (Nematoda Life Stage, in situ reporter) PMID:15236235; (Nematoda Life Stage, in situ reporter) PMID:33378642
- gcy-18 (Receptor-type guanylate cyclase gcy-18): (Nematoda Life Stage, in situ reporter) PMID:16547101; (Nematoda Life Stage, in situ reporter) PMID:16415369; 1 more
- gcy-21 (Receptor-type guanylate cyclase gcy-21): (Nematoda Life Stage, in situ reporter) PMID:33378642
- gcy-23 (Receptor-type guanylate cyclase gcy-23): (Nematoda Life Stage, in situ reporter) PMID:16415369; (Nematoda Life Stage, in situ reporter) PMID:16547101
- gcy-29 (Receptor-type guanylate cyclase gcy-29): (Nematoda Life Stage, in situ reporter) PMID:16547101
- gcy-8 (Receptor-type guanylate cyclase gcy-8): (Nematoda Life Stage, in situ reporter) PMID:11493519; (Nematoda Life Stage, in situ reporter) PMID:17314406; 3 more
- gpc-1 (Guanine nucleotide-binding protein subunit gamma): (Nematoda Life Stage, in situ reporter) PMID:11867526; (Nematoda Life Stage, in situ reporter) PMID:33378642
- ins-39 (INSulin related): (Nematoda Life Stage, expression assay) PMID:38769103
- inx-19 (Innexin-19): (Nematoda Life Stage, in situ reporter) PMID:33378642; (Nematoda Life Stage, in situ reporter) PMID:17512411
- kin-29 (Serine/threonine-protein kinase kin-29): (Nematoda Life Stage, in situ reporter) PMID:11832225; (Nematoda Life Stage, in situ reporter) PMID:15840165
- lim-7 (LIM/homeobox protein lim-7): (L4 larva Ce, in situ reporter) PMID:32814896
- lin-4 (ncRNA): (Nematoda Life Stage, in situ reporter) PMID:22692424
- mapk-15 (Mitogen-activated protein kinase 15): (Nematoda Life Stage, in situ reporter) PMID:28745435; (Nematoda Life Stage, in situ reporter) PMID:29301909
- mir-791 (miscRNA): (adult Ce, in situ reporter) PMID:27688400; (larva Ce, in situ reporter) PMID:27688400; 1 more
- msi-1 (RNA-binding protein Musashi homolog 1): (Nematoda Life Stage, in situ reporter) PMID:24630719
- ncs-1 (Neuronal calcium sensor 1): (Nematoda Life Stage, in situ reporter) PMID:28143932; (Nematoda Life Stage, in situ reporter) PMID:11343658
- nhr-36 (Nuclear hormone receptor E75): (Nematoda Life Stage, in situ reporter) PMID:15620651
- nhr-38 (Nuclear receptor domain-containing protein): (Nematoda Life Stage, in situ reporter) PMID:10545240; (Nematoda Life Stage, in situ reporter) PMID:15620651
- nlp-21 (Neuropeptide-Like Protein): (Nematoda Life Stage, in situ reporter) PMID:11717458
- nlp-7 (Neuropeptide-like protein 7): (Nematoda Life Stage, in situ reporter) PMID:11717458
- nmur-1 (G-protein coupled receptors family 1 profile domain-containing protein): (Nematoda Life Stage, in situ reporter) PMID:32350283
- nphp-1 (Nephrocystin-1-like protein): (Nematoda Life Stage, in situ reporter) PMID:15693946
- nsy-7 (Transcription factor nsy-7): (L4 larva Ce, in situ reporter) PMID:32814896
- ntc-1 (Nematocin): (Nematoda Life Stage, in situ reporter) PMID:23112335; (Nematoda Life Stage, in situ reporter) PMID:23112336
- ocr-2 (Ion transport domain-containing protein): (Nematoda Life Stage, in situ reporter) PMID:33378642
- oig-8 (Ig-like domain-containing protein): (Nematoda Life Stage, in situ reporter) PMID:28578929
- osm-6 (Intraflagellar transport protein 52 C-terminal domain-containing protein): (Nematoda Life Stage, in situ reporter) PMID:9475731
- osm-9 (Ion transport domain-containing protein): (Nematoda Life Stage, in situ reporter) PMID:33378642
- pde-1 (Phosphodiesterase;putative 3',5'-cyclic phosphodiesterase pde-1): (Nematoda Life Stage, in situ reporter) PMID:27062922
- pde-2 (putative 3',5'-cyclic phosphodiesterase pde-2): (Nematoda Life Stage, in situ reporter) PMID:24081984
- pde-5 (putative 3',5'-cyclic phosphodiesterase pde-5): (Nematoda Life Stage, in situ reporter) PMID:24081984
- pkc-1 (Protein kinase C;Protein kinase C-like 1B): (Nematoda Life Stage, in situ reporter) PMID:15920475
- pkc-2 (Protein kinase C;Protein kinase C-like 2): (Nematoda Life Stage, in situ reporter) PMID:28716951
- plc-1 (1-phosphatidylinositol 4,5-bisphosphate phosphodiesterase epsilon-1;Phosphoinositide phospholipase C): (Nematoda Life Stage, in situ reporter) PMID:23887678
- pnc-1 (nicotinamidase): (Nematoda Life Stage, in situ reporter) PMID:24753121
- rdl-1 (Rentinal Degeneration 3-Like): (Nematoda Life Stage, in situ reporter) PMID:29282322
- shn-1 (Protein shank): (Nematoda Life Stage, in situ reporter) PMID:15620651
- slo-2 (RCK N-terminal domain-containing protein): (Nematoda Life Stage, in situ reporter) PMID:30272003
- spin-3 (Major facilitator superfamily (MFS) profile domain-containing protein): (Nematoda Life Stage, in situ reporter) PMID:28108553
- srab-4 (Serpentine Receptor, class AB (Class A-like)): (Nematoda Life Stage, in situ reporter) PMID:15618405
- srg-25 (Serpentine receptor class gamma): (Nematoda Life Stage, in situ reporter) PMID:29293491
- srtx-1 (G-protein coupled receptors family 1 profile domain-containing protein): (Nematoda Life Stage, in situ reporter) PMID:15620651
- srv-32 (G-protein coupled receptors family 1 profile domain-containing protein): (Nematoda Life Stage, in situ reporter) PMID:29293491
- tax-2 (Cyclic nucleotide-binding domain-containing protein): (Nematoda Life Stage, in situ reporter) PMID:8893026; (Nematoda Life Stage, in situ reporter) PMID:33378642
- tax-4 (Cyclic nucleotide-gated channel): (Nematoda Life Stage, in situ reporter) PMID:8893027
- tax-6 (Serine/threonine-protein phosphatase 2B catalytic subunit): (Nematoda Life Stage, in situ reporter) PMID:11879652
- tba-9 (Tubulin alpha chain): (Nematoda Life Stage, in situ reporter) PMID:20421600
- tbb-4 (Tubulin beta-4 chain): (Nematoda Life Stage, in situ reporter) PMID:20421600
- ttx-1 (Homeobox protein ttx-1): (L4 larva Ce, expression assay) PMID:32814896; (Nematoda Life Stage, in situ reporter) PMID:15620651; 1 more
- ttx-7 (Inositol monophosphatase ttx-7): (Nematoda Life Stage, in situ reporter) PMID:17158747
- ugt-50 (Putative UDP-glucuronosyltransferase ugt-50;UDP-glucuronosyltransferase;glucuronosyltransferase): (Nematoda Life Stage, in situ reporter) PMID:15693946
- Y55D5A.1 (Mediator complex subunit 8): (Nematoda Life Stage, in situ reporter) PMID:15693946
- zfh-2 (Zinc Finger and Homeobox;Zinc finger homeobox protein 4;Zinc finger protein): (L4 larva Ce, expression assay) PMID:32814896
- zig-5 (Zwei Ig domain protein zig-5): (Nematoda Life Stage, in situ reporter) PMID:15620651; (Nematoda Life Stage, in situ reporter) PMID:11809975
- zyg-8 (Serine/threonine-protein kinase zyg-8): (Nematoda Life Stage, in situ reporter) PMID:35675262

Structure: AFDR
Amphid finger cell, neuron associated with amphid sheath
Identifier: WBbt:0003991
Parent terms: is a lateral ganglion right neuron; is a AFD; is a head neuron; is a embryonic cell; part of amphid right sensillum
